# CACNB2

Organism: Homo sapiens
Source: miEAA, NPInter mature

microRNAs (60):
- hsa-miR-105-3p
- hsa-miR-106b-3p
- hsa-miR-1183
- hsa-miR-1197
- hsa-miR-122-3p
- hsa-miR-1238-3p
- hsa-miR-1243
- hsa-miR-1267
- hsa-miR-1272
- hsa-miR-1299
- hsa-miR-144-3p
- hsa-miR-154-3p
- hsa-miR-16-1-3p
- hsa-miR-196a-3p
- hsa-miR-1976
- hsa-miR-204-5p
- hsa-miR-20b-3p
- hsa-miR-221-3p
- hsa-miR-26a-1-3p
- hsa-miR-29a-3p
- hsa-miR-302a-3p
- hsa-miR-3074-3p
- hsa-miR-30c-2-3p
- hsa-miR-3116
- hsa-miR-3134
- hsa-miR-3137
- hsa-miR-3140-3p
- hsa-miR-3154
- hsa-miR-3187-3p
- hsa-miR-3198
- hsa-miR-329-3p
- hsa-miR-330-3p
- hsa-miR-331-3p
- hsa-miR-4254
- hsa-miR-4269
- hsa-miR-4301
- hsa-miR-4309
- hsa-miR-432-3p
- hsa-miR-487a-3p
- hsa-miR-493-3p
- hsa-miR-499a-3p
- hsa-miR-501-3p
- hsa-miR-502-3p
- hsa-miR-504-5p
- hsa-miR-511-5p
- hsa-miR-516b-3p
- hsa-miR-518c-3p
- hsa-miR-541-3p
- hsa-miR-570-3p
- hsa-miR-574-3p
- hsa-miR-609
- hsa-miR-648
- hsa-miR-653-5p
- hsa-miR-654-3p
- hsa-miR-670-3p
- hsa-miR-708-3p
- hsa-miR-765
- hsa-miR-767-3p
- hsa-miR-875-3p
- hsa-miR-936
